Organism: Danio rerio
Source: Gene Ontology annotations
Aspect: molecular function
Evidence codes: IEA electronic annotation

Genes annotated directly: enables, IEA (8):
- rdh10b (retinol dehydrogenase 10b)
- rdh12 (retinol dehydrogenase 12)
- rdh12l (retinol dehydrogenase 12, like)
- rdh14b (retinol dehydrogenase 14b)
- rdh20 (retinol dehydrogenase 20)
- rdh8b (retinol dehydrogenase 8b)
- si:dkey-73n8.3 (si:dkey-73n8.3)
- si:dkey-94e7.2 (si:dkey-94e7.2)

GO term: all-trans-retinol dehydrogenase (NADP+) activity
Catalysis of the reaction: all-trans-retinol + NADP+ = all-trans-retinal + NADPH + H+.
Identifier: GO:0052650
Synonyms: NADP-retinol dehydrogenase activity
Parent terms: is a alcohol dehydrogenase (NADP+) activity
